# nanog (nanog homeobox) (part 1 of 3)

Organism: Danio rerio
Source: TFLink, small- and large-scale evidence

Targets (8541):
clstn1, itpr3, dmap1, gtf2f2a, smarcc1b, si:dkey-27p18.3, unm_sa34860, cdc20, hrasa, cep290, cdh4, grb10a, sox2, dok4, dok1a, neil1, cdca2, ak6, zmym4.2, si:ch211-286b5.5, hspa4l, dock5, map7d3, syt2a, rps27.2,
mrpl52, cdc42l, tbl1xr1a, gamt, si:dkey-29d8.3, si:dkey-42i9.4, cfap92, si:ch73-127m5.2, smo, lectin, mynn, runx1, tbr1b, capn1, dctn1a, rhag, kcnip4a, ypel1, atrn, nvl, aifm2, maco1b, rpl4, dld, atg4b,
wdr62, jdp2b, tmtops3a, palmda, hibch, si:ch211-1i11.3, foxk2b, mob1a, tigarb, actba, stard7, slc7a6os, klf4, hbp1, snx13, ralgps2, ubald1b, si:dkey-283j8.1, znf991, sephs3, klhl17, rrn3, skic3, eif2b1, cdk2ap2,
rabac1, abraxas1, si:dkey-157l19.2, alg6, sv2a, cryz, chrnb3a, msantd1, rex1bd, valopa, si:dkey-7i4.7, nt5dc2, sf1, zwilch, atp8a1, tbccd1, si:dkey-238o13.4, ska1, emx2, snrpc, gjd2b, lmx1bb, kpna3, ppib, smarcd2,
fam163aa, tpst1l, chrnb5b, ints13, rtn4a, cfl2, pde1a, scube3, eif3ea, pygo2, chic1, cops9, fhip2b, map3k2, il13ra1, sack1d, htr4, cmss1, rps4x, mat2ab, sft2d2a, tnfrsf21, wdr31, psmd11b, si:ch73-109d9.4,
raf1b, serf2b, cdt1, allc, dixdc1b, eef1g, rps11, pparg, zic6, ip6k2a, lxn, nceh1a, jarid2b, calr3b, fkbp15b, atp2a2b, taar16b, hes6, ptmab, chrm5b, derl2, atg3, adarb1b, slc39a10, mafaa,
gadd45gb.1, npy1r, atg10, txlnbb, gtf2h5, lrp12, tbc1d22a, si:ch73-221f6.3, atr, si:ch211-63b16.3, pnkp, hnrnpm, ap4m1, txnrd2.2, drc12, ccni2, syndig1l, ssrp1b, dclk1a, anapc16, purg, casp20, sdad1, ndufv3, hnrnpd,
cth, arfrp1, si:ch73-341k19.1, glulb, tatdn2, fgfr1b, gng13b, serpine3, pdgfba, ttll1, ube2d1b, klf11b, ssbp2a, nagpa, rcor3, adcyap1b, pitx1, znrf1, mrgbp, trit1, asrgl1, itm2ba, ccnf, cul4b, fam219ab,
nudt12, neb, galc, slc25a39, gig2p, ubox5, grinab, tuba1c, bhlhe41, ube2r2, fhl2a, cux1a, si:dkey-30c15.2, ppp2caa, flvcr2b, pdlim2, paqr7b, exosc10, polq, rabggtb, txndc9, hsbp1b, fam117ab, si:ch211-274k16.9, mest,
eif4ebp3, elac2, slc38a5a, eef1a1b, arl13a, strap, ist1, vdac2, ptch2, evx1, matn3b, utp6, pimr51, si:dkey-72l17.5, plekha8, slc25a16, eed, sytl2a, tmem42a, hephl1b, ttyh2, ctr9, fam167aa, naa60, pm20d1.1,
dscaml1, igsf3, chchd6a, mtmr2, far1, elapor2a, foxp4, si:dkey-21c1.8, chrne, rad23b, kif7, prss60.1, wtip, me2, zc3h18, dapk3, msto1, fam174c, mtmr7a, dync2i1, si:ch73-170d6.2, znf865, slc25a25a, sdf2, mccc2,
arl2bp, klhl7, panx3, dennd1a, tmem254, ftr53, selenot1a, arid4a, mhc1zfa, zc3h13, uxt, llcp, rbp1.1, klhl24b, ifrd2, mtfr2, zbtb16b, kansl1l, atp2b1b, jak2b, nif3l1, gng7, map1lc3c, celsr1b, palld,
trmt1l, tsen54, polr2m, sub1b, usp54b, pias1a, nr1d1, wnt5a, fbxl20, ipo11, acap2b, dlgap5, chpfa, skila, tmem71, tmem266, aamp, stip1, b4galt3, pou6f2, mllt1b, si:dkey-238c7.16, ube2kb, scocb, glg1a,
ttyh3b, ablim3, ubr1, cdkn1cb, mybl2b, nars1, ildr1b, alg11, gabpa, zbtb8b, daam1a, spag17, dlx2a, nkx2.7, ttc5, zbtb22a, creb3l1, aplnra, si:ch211-142c4.1, mia3, cxxc1b, si:ch73-184c24.1, ccpg1, alpl, arpc5lb,
znf1065, traf1, itih6, ap1s2, mrpl12, si:dkey-90a13.10, si:ch211-284e13.9, bbs9, dtd2, prom1b, efnb1, ctso, si:dkey-100n23.3, cfap184, mcf2l2, si:dkey-25i10.1, ndfip2, gpr132b, smad6a, srsf5a, syt1a, tsku, arhgef7a, fzd7b, pak6a,
exoc6, tdrd7b, adrb1, nsd2, sqlea, cpda, ehd3, slc51a, plaa, ap2a1, haao, tp53inp1, alx1, map1lc3b, gpm6ab, plxnb3, zbtb35, dnajb5, bag6, prep, niban2b, si:dkey-7j14.5, cct6a, mapk3, pfkpa,
coro2aa, msi1a, cyp2aa4, nkrf, mhc1laa, rtn1b, nr5a1b, gnl3l, pkz, h6pd, rchy1, rskra, bmpr1aa, abhd8a, pkp3b, gnai1, dnajb6b, eif5a2, plekhh2, si:dkey-26i13.8, nlrb5, rbbp6, ntm, fhdc4, rttn,
vta1, ptenb, pptc7a, sptb, si:ch211-241e1.5, slc25a25b, lyset, mapk12b, ca9, stk17b, si:dkey-91m11.5, fam199x, btr32, letmd1, thy1, lmo1, pxylp1, tcea1, si:ch211-286o17.1, si:ch1073-188e1.1, tox2, ogt.1, cep112, si:ch211-74m13.1, im:7152348,
ankrd52a, cdc7, dnlz, smarce1, ccdc120b, dap, crebbpb, asns, hoxc3a, lbx2, tnpo1, tollip, zfand2a, tmem234, ppp1r3b, ncbp3, cpt1aa, sf3b2, unc119b, dnmt3bb.2, adat2, dnal1, wnt8a, ube2al, agpat5,
tmem184ba, cachd1, mettl25, fosl2, znf367, ubxn8, sp9, kcnk3a, odr4, dnmt3ab, itpa, mterf1, rgma, ccser1, dnaja2a, sall2, gpam, fzd2, ppp4cb, iftap, jak1, naa35, slbp, si:dkey-226l10.6, rnh1,
rpa2, ilk, ppt1, dop1a, eif4a1b, lman1, csnk1da, spag1a, zic2b, kat5b, si:ch211-107m4.1, styxl1, acss1, cep170ab, ppp4r4, metrnlb, gstm.3, pip4k2ca, dnajc2, exosc6, cdkn1ba, atic, tpx2, b3galt6, nkiras1,
pkd2, si:dkey-223d7.6, kif20a, cldne, g3bp2a, pccb, trpm5, scyl1, ephb3a, gorasp1b, kif23, elf2b, tbx16l, b4galnt4a, ism2a, commd4, scube2, rhbdf1b, larp6b, nup88, rbsn, hes2.1, rbbp7, ncs1a, rpl36,
raly, mphosph10, plk1, rxfp2a, si:ch73-138e16.5, hes4, fgfrl1a, nrm, mier1a, ilkap, snx18a, gabrr2b, tnfaip3, blf, yrk, riox1, tmem184c, gria1b, plekhg7, si:ch211-113g11.6, cryl1, dcaf13, cdkl5, rnf2, kdm2bb,
sub1a, sash1a, atp5pd, si:dkey-79d12.5, noxa1, klf5l, -, pard6a, ppp2r1bb, dapk1, cysltr1, fam13a, cratb, ppp1r9alb, acsl1a, grb2b, sec31a, fam171a2a, adora2b, tomm6, rnf40, lto1, h2bc1, flncb, mtbp,
schip1, cyp46a1.1, cyc, adamts9, vstm2lb, spock3, znf644a, asnsd1, eif4enif1, luc7l3, erf, chek2, lmnl3, syt6b, asph, eef2a.1, rfc5, tyw3, bcat1, rnf111, czib, ier5, atp6v1c1b, tp53i11a, tmem120aa,
plpp3, lta4h, drl, klf11a, ogg1, hic1, atg4da, cdc42ep2, abhd14a, gtf2h4, pafah1b3, arhgef18a, cnpy3, wipi1, fech, nlrc3, lgmn, lysmd2, ripor1, ago3a, nudt8, msl2b, ppt2a.3, slc25a55b, slc4a4a,
pax7b, rras2, stoml2, rragca, tagln3b, dcp2, prpf19, ch25hl1.2, dck, npffr2a, dnajc9, srp9, gpr55a, zranb3, snrpf, opn1sw2, serac1, aldh2.2, tbc1d9, degs1, si:ch211-180n24.3, rab10, gcna, mzt1, baz1a,
snapc1b, sox3, bach2a, c1qtnf4, amotl2a, cd82b, cartl, ddit4, tle3a, amer3, fam120c, cd2bp2, ttf1.6, mef2cb, gdf7, rbm12ba, tafa4b, dgkza, abi2a, abhd2b, slc35f3b, chd8, iars2, mmp15b, fndc5b,
gpia, dars2, metrnla, nhsl2, si:ch73-27e22.4, zbtb12.2, trappc12, cbx8a, zdhhc12a, fdft1, ablim1b, hnrnpul1l, tpd52, tfb2m, arhgef11, gng12b, pex26, si:dkeyp-82a1.6, arf5, ap2s1, trim47, actr8, cwc27, cpm, nkx2-9,
atp11c, eya4, cpb2, mcee, pex3, slc25a10b, dnajc6, hsbp1a, cspp1b, mrps21, stard5, epdr1, sema6d, s1pr2, hoxa5a, jagn1a, eri1, zc3h4, dpf2l, shisa7a, ubqln4, epb41l3a, zup1, tbl1x, ociad1,
tlk1b, tcf12, camk2g1, mnta, si:dkey-237j10.2, sh3gl1b, sh3gl2a, rdh8a, spinb, kazna, ubald1a, usf2, aox6, cuzd1.2, pttg1, hsd3b2, tardbp, zfand4, lin7c, tefa, plrg1, tor4aa, prdm10, pstpip1b, si:ch211-71m22.3,
gfm2, ifi27.8, amt, tmem141, foxb1b, stau1, fn1a, pparab, clint1b, acot11b, kdm7ab, mob2a, hexim1, nr2f2, gne, lrmda, fgfr1a, opn6a, cyp2u1, ppme1, itgb1a, glrx, st7l, pax6b, snap91a,
ahi1, socs5b, rpusd4, depdc7a, iqcc, sco1, siah1, kcnc3a, pcyox1l, adi1, si:dkey-28g23.6, bod1l1, spopla, gna11a, ndufa12, crip2, mcoln2, nsfb, hcfc1b, aif1l, psip1a, atxn7l2a, fsbp, chdh, lrrc3cb,
sec24a, hs6st1b, klf12a, vcla, ncam1a, polr2c, gata6, adra2a, ppp3cca, acmsd, si:ch211-212k18.6, miso1, rpl12, trdmt1, si:dkey-19a16.2, ndnl2, doc2b, fkrp, ppt2b, pnpla6, mamdc2a, ubfd1, mrc2, kif25, rab34b,
nrd1a, rgcc, atp8a2, bloc1s3, tefm, znf711, ckba, scn1lab, ak4, stmn1a, tmem9, fbh1, ivns1abpa, ccdc47, rab13, selenos, sord, pdcl, acot9.1, si:ch211-15d5.11, pdrg1, tcf15, opa1, ppp1r17, ralgps1,
oxsr1a, pigx, si:ch211-198n5.11, pik3ca, bard1, kctd9b, calcr, znf704, sh3rf1, fzd10, rc3h1b, eif4ebp1, rnf180a, csnk1g2b, sp3b, mdc1, dcun1d2a, inpp5b, kiz, homer3b, cdc25d, rbbp4, cttnbp2nla, snrnp70, hoxa1a,
map7b, npm1b, ppfibp2b, tbck, gabrb2a, smim26, zmp:0000001228, dnaja1, tlx1, scml4, ggt1b, si:dkey-81l17.6, rap1gds1, zbbx, mogs, anapc11, dnaja3b, tep1, pip4k2ab, rfx4, srsf7a, si:dkey-56m19.5, camkvl, zc3h7bb, ciao1,
msl2a, cpn1, tgif1, ppifb, syngr3a, rpa3, akirin2, cpne8, vcam1b, hcn5, kirrel2, cand2, mboat1, plbd1b, tlcd5a, acot14, bmal1a, ptprna, rcc1l, srsf1b, cdadc1, sugct, serhl, rbm42, arcn1a,
acta1a, frzb, ppp2cb, uncx4.1, snx9a, nfil3, anp32a, syne2a, pabpc1a, galnt11, dnajc16l, her5, cfdp1, rhoq, gpr107, smarcd1, kat8, nol8, dym, snrnp35, tars1, acy1, dhx29, pou3f3b, manea,
qkia, ppp2r2ab, plekha1a, arhgef1, myb, calr, smim15, rictorb, foxp1a, si:ch1073-322p19.1, stard10, nacc1b, slc9a7, arhgap12b, kmt2a, ppp1r14aa, ca16b, pld3, si:dkeyp-50b9.1, gnb2, arhgef10, en2a, phf6, fbxo8, irf7,
lrrc47, dlgap1a, stub1, abitram, hivep1, ccdc61, ankar, csrp2, insm1b, gdi1, ctdsp1, ripor2, slain1a, si:dkey-237i9.1, dnm2a, slc39a7, si:ch211-152p11.4, skilb, ank2b, daxx, thada, irx2a, gak, figla, rnf34a,
fzd3a, gnsb, si:dkey-87o1.2, hhatla, itpk1a, dgkaa, atp5f1c, aasdhppt, galnt12, ppp1r8a, zbtb14, calcrla, si:dkey-56i24.1, nfxl1, fbxw11b, fbxl5, rhobtb4, dlg3, nipa1, taf9, slc25a33, slc52a2, cers1, tns2a, btbd9,
dll4, rnf181, hif1ab, zhx2a, crtc1a, tmem62, zgc:110540, cmtr2, si:dkey-7j14.6, atp6v0d1, ddx39ab, ruvbl1, si:ch211-130m23.2, col6a2, polr3e, plppr5b, rab11a, tnrc6a, chd1, atpsckmt, si:dkey-164f24.2, usp46, aldh6a1, si:dkey-108k21.14, tmpoa,
tmem97, kbtbd2, rasgef1ba, epyc, ctsk, cog3, naf1, vezf1a, nes, unc13d, fndc3ba, map3k8, lrrc28, dcbld2, adck2, ppm1da, sf3b5, foxg1a, tmed5, sorbs2b, znf513a, msh5, nrarpb, scg3, gng5,
wwtr1, trim110, tm9sf1, cirbpb, gsk3ab, trim44, stxbp6, gmps, bltp1, orai2, abca1b, mbd1a, vamp3, sox14, hnrnpl2, sik1, wapla, nup54, mpp1, stx1b, ubn2a, smu1a, snap29, epoa, clpxa,
ngs, sowahca, cers2b, lig1, unkl, eda, gnb1l, myo6a, cop1, myo1d, sgk1, mus81, stag2b, nr1d4b, kdm4c, dynll1, neu4, mtnr1ab, wdr45, atp2b3a, cul2, evi5l, prkab1b, setx, ppp1r3ca,
galnt2, ncmap, pus10, dvl3b, sstr5, pign, ctdspla, si:dkey-6e2.2, txndc5, crmp1, cacna2d3a, dhx38, epb41l4a, haus5, si:ch211-67e16.11, prps1b, stim2a, DKEY-10N19.1, ppfia3, ankrd13a, cebpa, slc37a2, cenpt, rnf34b, marcksl1b,
rab14l, si:ch211-183d21.1, mapkbp1, atp5pf, tia1l, wwc1, ehmt1b, gpnmb, si:ch211-214j8.12, si:dkey-117a8.1, wipf2b, slka, ttc4, si:ch211-220f16.2, wbp4, pfkfb1, zbtb22b, id2a, si:dkeyp-19e1.3, kin, glsa, arhgap11a, slc41a1, mvk, mdm4,
acsl3b, prtga, n4bp2, olig2, tor1, hoxc6a, si:ch211-249h16.8, osbpl2b, mrasb, ddx52, mark4b, fryl, chd4a, dyrk3, adgrd2, slf1, elp5, nsun5, ndrg3b, tnfrsf14, acot20, ireb2, pex1, pnrc2, tsen15,
txlng, snai1b, gltpa, si:dkey-220k22.3, mcf2a, gsnb, gle1, barx1, tsn, dnajb9a, smndc1, ralgapa1, ldlrap1b, sec61a1b, ak5l, cdk13, nedd8, a2m2a, znf1162, sec22c, spon1a, armc3, fundc1, ankrd27, ppardb,
lcmt1, exosc2, erlec1, med27, alkbh6, si:dkey-68o6.5, ccne1, cox16, prkar1ab, itfg1, mapkapk2a, arhgap36, spsb3b, akap10, crb2a, grid2ipa, xrcc6, supt6h, prkag2a, akt1s1, hyal1, grhl3, chrac1, ddx24, si:ch211-132b12.7,
entr1, asb3, cpsf1, fam117bb, abhd11, yap1, smg5, poc1b, tdg.1, vegfba, ikbkb, sh3bgr, ccnt1, grk5l, irak3, slc6a5, lrrc34, dmrt1, porb, prkar1aa, h1m, cmtm7, fezf2, kcnab1a, fubp3,
pvrl2l, bcl2a, armc1l, sco2, tmem41b, ncbp2as2, epcam, esr2a, synj1, fgf6b, lsm2, etf1b, med20, pim1, arhgef2a, dnajc27, flvcr1, slc2a15b, vkorc1l1, cdkn1a, tp73, tgfbr1b, hhat, scarb2c, fam76b,
LOC101884374, fasn, rsrc2, snrpd3l, hsd17b12a, thap12b, cdc50c, myadmb, kdm5c, skor1a, golga7ba, dbn1, tbx2b, galnt4, cldn23.1, gnaq, tdrd3, pigo, ppiab, dharma, neurl1aa, slc71a1-1, sh3bp5la, tmem70, lipeb,
bet1, fmr1, pik3c2a, ncoa3, rps9, polk, si:ch73-299h12.1, dusp11, si:dkeyp-44a8.2, ptdss2, dpep2, dennd10, sucla2, gpr63, snrpb2, taf11, plxna3, gng12a, ipo4, gpatch11, trim35-7, atf5b, spire1a, gsk3ba, morc2,
btk, frmd5b, nsl1, thrap3b, scoca, pdlim5a, pgpep1, arvcfb, pde3a, tnfrsf19, mhc1zea, cenpk, her8a, hapln3, aste1b, slc2a12, eif1b, llgl2, gosr1, naga, ncoa1, wdr93, phb2b, wdr83os, dyrk1ab,
nme4, asap1a, dtnba, mrpl34, ergic1, ippk, man2a2, si:ch211-126c2.4, dtnbb, bmp2k, ctsd, foxd5, pip4k2aa, mob2b, pax1a, leng1, naca, zbtb16a, galcb, ttc7a, nudt15, kif3a, LOC100534777, prickle3, dlgap4a,
sema5ba, elp3, msi2b, sh2d1aa, pum1, ttyh3a, ugcg, nbr1a, bambib, ptbp2a, chka, tomm70, psmb5, gnb3a, spata20, ythdf3, eif5, vcana, zmat4a, si:ch211-271b14.1, hbba1.2, aldh3a2b, eif4a1a, ccndbp1, pald1b,
plscr3a, gdpd1, myd88, cldn12, kcnma1a, cyp1d1, crot, cnot1, sccpdha.2, tnfsf10l3, ndufa9a, ybx1, pikfyve, slc48a1b, si:dkey-11c5.11, cntnap5a, stxbp5a, rbms2b, mfap4.11, ccnb1, eve1, yeats4, nsg2, ndfip1, si:ch211-135n15.1,
serinc5, coa3b, exosc5, ccar1, prkacbb, si:dkey-194g4.1, kctd6a, dpysl2b, smim20, coro1b, jupa, acap3a, ccdc187, kctd17, glula, bmi1a, tmt1a.2, paip2b, ache, mrpl20, hap1, rwdd1, dhrs12, xk, strn3,
mettl13, flnca, rexo4, ptprdb, thoc6, shroom2a, gpr137, psma6b, tmsb5, tasp1, znf410, ube2z, stc1, ankrd6b, vps37a, si:dkey-110g7.8, ficd, phf3, aimp1a, gnb5a, gpat4, ppp2r1ba, si:dkey-43k4.5, cdpf1, senp6b,
ankrd46b, pla2g12a, nap1l4b, quoa, slc10a3, si:dkey-23a23.2, meis3, zbtb10, depdc1, mcm4, twsg1a, cert1a, gadd45bb, ankrd10b, cep85l, cldn7a, caprin1a, srgap2, cst14b.1, atg4a, sf3b4, snrka, ptpn4a, cdk2ap1, rad18,
tmem17, pdhb, tcf3a, gpank1, fktn, tfam, lrrc23, si:dkey-31c13.1, cfap90, il4, fhod3b, foxo1a, pmp22b, si:dkey-16p21.8, junbb, si:ch211-158d24.4, si:dkeyp-19h3.8, samd10b, dkk1b, hao2, pah, mid1ip1l, taf4, sall1a, coq8b,
nim1ka, ints6, slc38a12, ppp1r14c, mtres1, eif3i, wdr75, safb, gad1b, tbcb, eif4ebp3l, pcsk7, cops7a, cbln2b, bbox1, nfe2l1a, rps24, nrarpa, desi1b, slc35d1a, rassf2a, dhrs13a.3, aqp8b, capn5a, si:ch211-196l7.4,
hccsb, nfkbiab, fmnl3, hinfp, slc43a3a, osr1, cep192, crebzf, ecpas, sh3pxd2b, flot1b, cnot9, bcl3, tmem242, enpp2, edem1, erich1, cited4a, chst3a, hemgn, vangl2, chodl, si:ch211-173m16.2, taf13, tmem45a,
si:ch211-261p9.4, fbrs, gem, fndc1, isg20, keap1b, si:zfos-223e1.2, grk4, sema3fb, clta, dbx1a, fkbp6, ptcd2, pkd2l1, psme3, si:dkeyp-72e1.6, rps14, mrps24, tmem69, fgf20b, adamts1, fam219b, fnip2, gid4, si:dkey-21c1.1,
tmem8b, tesk1a, dipk2aa, si:ch211-161c3.6, aff4, rogdi, si:ch211-235i11.5, acin1b, sergef, ppp6c, peli3, atp5mg, sfxn1, dlx3b, kcnk10a, ofd1, pcxa, golga5, dla, lgsn, dyrk1aa, fzd3b, gnal2, gatad2ab, id1,
entpd4, cdca3, hepacam2, echs1, map3k10, eif3f, scml2, snx20, ssb, arid1ab, bub1ba, eps15, scn4ba, tmed7, samd10a, si:dkey-24f15.2, fat1a, si:ch73-368j24.1, tcf7l1b, reep1, smad3a, trhr2, phf8, prox3, ric8a,
nelfb, zyx, sall3b, pcdh2g5, clcn3, ndufs5, tjap1, igsf9bb, ildr1a, frmd5a, plagl2, adgrb1b, kif18a, c7b, gabarapb, pex7, rabep2, si:ch73-335l21.1, cox4i1l, rnf11a, erp44, si:ch211-167j6.3, si:ch211-259g3.4, suz12b, nbr1b,
ccng2, eya2, tmem243b, spryd4, vps33b, si:ch73-236c18.9, ggcx, efemp2a, rell1, dkc1, rcn2, znhit6, ntn5, rab40c, cdcp1a, nkx6-1, csnk2a2b, igsf8, rlim, tox3, stap2a, hmgb2b, gata5, kbtbd11, cpap,
si:dkeyp-38g8.5, rdh10a, espl1, setd4, mycb, pgrmc2, serbp1a, gdpd4b, fam20ca, cpsf2, parvb, ppp1r2, prr11, si:rp71-36a1.2, tax1bp1b, smagp, ddah2, irx6a, gpatch3, myh14, usb1, cfap58, si:ch211-106h11.3, wsb1, pimr68,
anapc13, pllp, pcna, adam17a, cdc37l1, LOC564564, tmem150ab, sf3b6, satb1a, robo3, c1galt1b, dffb, pappab, si:ch211-262i1.5, nitr9, mknk2b, ugt5c3, stat2, pdk3a, tpbg, ndufaf6, pip5k1ba, sec13, slc25a29, ubtfl,
dkk1a, dchs1a, ppp1cab, nucb2a, gpc6b, ldlrap1a, fmc1, ldhbb, prr36a, ift22, os9, dcbld1, cnot11, cops4, cbr4, cbx2, osbpl9, gtf3c2, pip5k1aa, dub, nucb2b, nr3c1, rxrba, upf3b, rab11fip1b,
prdm8, spryd7b, si:dkey-33o22.1, uri1, ruvbl2, map3k4, map3k7cl, gon4lb, celsr1a, mapk7, calb2b, suv39h1a, acvr1l, rpp38, scpep1, frg1, cldn10d, slc66a3, fgf18b, tsnax, sf3a3, psmd8, tbc1d15, bcas3, ints8,
tnnt1, mkrn4, alkbh5, rab3da, slc2a9l1, hnrnph1l, mrtfab, chrna9a, exoc3l2b, klhdc4, dtwd2, hmgcrb, bub1, sfxn2, pals2a, zmynd8, dph1, vwa5a, mettl14, tial1, ubtd2, kcna6a, inpp5ka, erbb3a, sec23ip,
znf609a, b3galt2, si:ch73-278m9.1, si:ch1073-396h14.1, pcdh2g17, rdh12, cbll1, tacc3, smcr8a, btg1, fkbp5, nom1, ube3a, gramd1bb, psmd6, zpax4, papola, mto1, si:ch1073-143l10.2, hoxb9a, lmtk2, usp5, nphp1, LOC554876, nek2,
ttyh2l, cabp4, lonp2, rlf, irx7, fbxo46, dda1, tuba2, si:ch211-261n11.8, b4galt6, pag1, tyk2, nsdhl, celf1, robo1, si:dkeyp-120h9.1, prdm16, trip13, pou6f1, add3b, pcdh1g28, cfap206, gdf9, fam120b, pum3,
zdhhc4, telo2, iqsec1b, chl1b, slc71a2b, wdr27, rorab, gfod1, bdnf, cebpg, heatr5a, itga4, atf4a, zgc:152891, sinhcafl, si:ch211-237a4.2, kdr, ptprea, ggnbp2, prkab1a, zswim8, ttbk2a, shroom4, nck1b, matr3l1.1,
pif1, ftr26, nkx2.1, hemk1, nemp2, fbxo11a, oma1, slc43a1a, slc25a36a, cdk5rap3, baalcb, iqgap3, rasal2, cetn4, prc1b, scamp4, si:ch211-197h24.6, nt5dc3, riok2, rprd2a, marchf2, cobl, fkbp14, ebp, spata6l,
sh3glb2b, uba3, igf2b, barx2, kalrnb, med24, pcdh10b, cited2, LOC101884738, sobpa, rarres3l, ube2q1, paqr6, si:dkey-31j3.11, actr1b, pdpk1b, gdi2, rnasekb, ankmy1, rexo1, atp6v1b2a, niban2a, myofl, bbip1, trmo,
ppp1r8b, agfg2, nup85, tstd1, lrp10, rnls, pxk, fstl5, rpe, oafb, efna2a, si:ch211-250c4.3, ascl1b, fam89b, rev1, rab3aa, uxs1, znf1153, slc35b2, sptbn1, crabp2b, cacna1bb, si:ch73-288o11.5, shoc2, il7r,
otx2a, azin1b, slc35a1, ppip5k1b, rab1aa, ankrd24, hnrnpa0b, mtss1, opn1lw1, galnt18b, xpnpep3, ap3m2, gtpbp8, ctsla, rbm10, syap1, senp2, ptpn9b, zp3b, elapor2b, ube2v2, apela, abtb1, foxred1, tfap2a,
atxn7, ttc41, si:dkeyp-97b10.3, smarcad1a, zfp36l2, si:dkey-238o14.7, gldc, abcb6a, daglb, ckap2l, ywhag2, strn4, nfia, znf281a, alox5a, hps1, nup98, neurl1ab, myzap, mycbpap, gpr4, vash2, asf1ba, fzd9a, atf6,
shtn3, cxcr3.1, pgrmc1, tent4b, cxxc4, xdh, hmgcl, gfi1b, znf408, ackr3b, toe1, hoxc9a, hnrnpl, serpina10a, eif5b, nkiras2, pgap1, chchd10, tbx3b, kctd1, usp2a, abcf2b, acbd5b, akip1, copg2,
cenpx, nus1, stag1a, kdm4b, fxr2, ptges3b, pisd, dolpp1, rap1aa, nav2a, stt3a, esf1, ugt5c2, si:dkeyp-53d3.5, slc39a14, mllt10, gramd1a, map7d2b, clns1a, znf526, max, taf1a, rab1bb, med8, rims1b,
whr1, si:dkey-77f5.3, apol, itsn1, psma1, e2f5, snu13a, tmod2, gjb8, jazf1a, gstk1, tpm1, mgarpa, uba5, rpsa, abraxas2, dhx30, rfc3, msx2b, kmt5ab, znf622, si:dkeyp-69c1.9, swi5, nemp1, dlc1,
plat, setdb1b, ppa1b, cdk19, ift57, as3mt, kdm7aa, pcmtd2a, shisa2b, exoc2, si:ch211-112f3.4, rps2, chst10, eif4e1c, emc8, eepd1, fzd8a, atxn3, mlf1, hspa8b, ccdc40, med21, hmx1, egln3, gna11b,
appa, ipo8, polrmt, tspan9a, cry-dash, rbx1, reep3a, entpd5b, nap1l1, ngef, setd1a, clmn, ylpm1, agps, plcd1b, atp10a, eif4g3b, chac2, neo1a, tlcd3bb, ufsp1, supt3h, si:ch211-285f17.1, mrpl43, zswim5,
mrtfba, serinc2, slc7a6, xab2, rnf215, sart1, sh3bp1, dph6, prdm13, trip11, selenbp1, nlrc6, ap1s3a, marchf6, n4bp1, wnt10a, lyrm2, hsd17b3, chmp1b, elavl3, gga3a, bnip4, khdrbs1a, iws1, bada,
cd164, pecam1b, bet1l, tmem109, exd1, zmp:0000001175, idh3g, hlx1, zp2l2, tpk1, dync1h1, cflara, mtcl3b, pde4d, atxn7l2b, faap24, ikzf1, plcg1, cenpn, psmd7, ccdc174, dhrsx, osbpl7, myadma, eva1ba,
alkbh8, tspan36, cdk8, foxj1a, dohh, cdc45, haus8, ska2, cacna1ea, sgpl1, si:ch211-254p10.2, ephb4b, si:dkey-196j8.2, slc25a44b, tango2, polb, ss18l2, gdf10a, arrdc3a, sh3kbp1, zfpl1, med13a, wnt6a, ankef1a, fzd7a,
sdcbp2, arhgap5, smg8, slc25a3b, crema, hspb1, idh3a, vars1, arvcfa, zbed4, pphln1, psmd10, adarb1a, sppl2b, pkd1l2b, sec11a, lrrc8da, nid1b, psmd11a, cnnm4a, dtx3, twf1b, tubg1, si:ch73-280o22.2, pfn2a,
gtf3c3, ddit3, mcf2lb, atp1a1a.1, casp8ap2, srp68, si:ch73-181d5.4, riox2, samsn1a, si:ch211-214c7.5, rasgrp3, si:ch211-223a10.1, sarnp, tac3b, exoc8, rpl27, tsc22d2, yme1l1b, snrpa, nmnat1, rab41, pitx3, ankrd45, get1, foxred2,
il23r, ftr34, cited4b, slc31a2, efhd1, crebbpa, pfas, ppp4ca, acad9, mxd1, klf8, anapc2, myo1ea, eif2ak3, hist1h2a10, lgals3a, gprc5bb, tra2b, psmc4, skp2, kdelr2a, hmgn2, pyya, LOC794134, ranbp10,
cops5, znf536, nnr, spice1, cep104, hddc3, agk, asb7, st3gal3a, ywhaqb, mrpl3, glcci1a, nr2c2, kazald2, tpi1b, rhogc, fam184b, zyg11, ccdc28a, mos, galnt17, fitm2, sem1, trub1, slc8b1,
chmp2a, faxdc2, cyldl, cenpp, ctdnep1a, mrm1, dlg2, eif3bb, nup50, calua, tspan7, wwp2, syne3, si:dkey-23i12.11, nkain1, si:ch211-225b11.4, tmem53, psmb1, pgap3, vma12, hdr, mis18bp1, traf6, znf1183, LOC100331694,
brix1, gtf3c6, vps26c, si:dkey-27i16.2, tm7sf2, commd2, kcnk1a, abtb3a, mphosph8, arnt, gpr101, selp, fignl2, usf1, tk1, nrgna, wnt10b, asb11, ctxn3, gpatch1, tmed3, eef1e1, zdhhc13, abhd17b, lmtkb,
ces2b, cckbra, pno1, xrn2, itpr1a, tspan33a, mtmr6, cox6b2, ndufb5, necab1, cica, cep57l1, prkcz, cyp20a1, spock1, vopp1b, pigq, tgfbi, mtor, ogfrl1, tmed9, chd9, map4k5, scamp5b, LOC101884800,
nav1a, ret, gpt2, jmjd1cb, si:dkey-199f5.8, katnal1, ftr24, cep20, hmgn1a, ptcd3, pappaa, entrep2, dynlt1a, osbpl5, dus4l, slc71a1-2, chmp4ba, sdccag8, rnf5, lin54, grid2ipb, surf1, ipmkb, si:ch1073-363c19.3, si:dkey-182g1.6,
yme1l1a, ccnt2b, tmem64, fam78ab, traf7, hist1h2a2, polm, fgf8a, bmper, hadhab, dock8, cd151l, znf1035, vgll4l, vps37d, slc10a7, iqsec2a, prrc2a, exosc9, limch1b, ebag9, caska, axin2, si:ch211-114l13.13, nlrc7,
htr7b, nkx2.2b, atp6ap1lb, rab1ab, phf10, dennd5a, si:dkey-250k15.4, mthfd2l, pfdn6, dusp4, slc6a9, rbm18, tfe3a, snx3, tcf25, elac1, pgd, tubgcp3, efcab10, cldnd1b, bsx, mcrip2, wnt1, il6st, phospho1,
faap100, dnali1, farp2, synpra, pde6d, hey1, tonsl, cited1, scrn3, fh, naglu, spty2d1, prkcha, pear1, snrpg, cox4i1, cul1b, rgmb, fam133b, lsm8, noazfp, gys1, si:dkeyp-115e12.6, cntfr, hoxb3a,
si:dkey-13n15.2, pde4dip, pip5k1ca, vhl, cfap36, si:ch211-135n15.2, bri3bp, mob4, pitrm1, elk3, slc7a3a, top2a, cela1.6, mrps6, cox5aa, mfsd2b, arhgef16, olfcg2, kdm5ba, ifngr2, grin1a, rab32a, trmt1, mob1bb, tmem14ca,
mycla, cnbpa, si:dkey-185p13.1, ubxn1, znf800a, zbtb2a, bcl2l13, sh3bgrl3, ddx27, tektl1, pik3r3a, vps26a, poglut2, slc16a12b, ptges3a, si:ch73-109i22.2, si:dkey-78a14.4, si:ch73-174h16.4, rhoua, chrnb2, mtg1, si:ch211-133l5.8, nprl3, pcdh2g28, hdac12,
znf982, itpka, mapk4, rflnb, hipk1b, ryr3, ppp4r3b, slc17a9a, mast3a, cnksr2b, grin1b, si:ch211-288g17.3, rrbp1b, pimr64, cxcl14, trim8b, dclre1c, dhx37, lamp1b, htr7a, mix23, raph1b, zswim2, nhp2, si:ch211-161h7.8,
tmem33, tet3, myg1, kif20ba, si:ch211-214j24.10, bloc1s1, ube4b, rnf130, ctnna2, btbd2b, clk2a, sbf1, acer2, ppt2a.1, angptl4, LOC797620, ptprf, epha2a, khdrbs2, cry4, igf1rb, ctsbb, mdh1aa, nusap1, l3hypdh,
ddb2, e2f3, wdr76, gje1a, smim5, onecut1, ranbp9, fbp1a, sgk3, nhsl1b, ankrd9, arih2, cyp7a1b, mob1ba, insra, rbm24a, histh1l2, ptger2b, rps6kc1, actr2b, trmt9b, cant1b, bach2b, si:ch211-103f14.3, lzic,
rpf1, lin28aa, s100a1, ddx47, pank1a, kcng4a, cox7c, grsf1, rps15, shisa2a, gid8a, insrb, sh3d19, loxl2b, nde1, mfap3l, neurog1, slco5a1a, ace2, llgl1, b4galt1l, slc60a2b, cthrc1a, fance, hspb2,
hcar1-4, pla2g7, tspan18b, si:ch73-366i20.1, slc39a6, rnf146, atg4db, vcanb, creld1a, eipr1, mst1rb, mcm5, zdhhc17, znf142, faf1, trub2, spaw, rlbp1b, nrde2, anxa11b, rcc1, galnt13, slc16a4, efemp2b, cadpsa,
cox6a1, dnajb6a, ppp1r3db, drosha, fynb, pou3f2a, ezh2, gstm.1, spred3, stk24b, ccdc142, pomgnt1, nudt18, uba7, aanat1, cisha, slc22a6l, mxd4, si:ch211-191d15.2, ube2d1a, dnaaf3l, ches1, cep41, lhx6a, nectin3b,
chmp2ba, gata2a, kif1b, cdkn1bb, ttc7b, srsf10b, cks1b, fbxo9, ppm1ka, tnip2, maza, zfyve9a, zdhhc24, gcm2, arid2, sulf1, dhx34, pgm2, foxo4, pank2, nup58, herc3, slc5a6b, ldb3a, mmp17a,
wdr59, puf60b, lrig1, als2b, si:ch211-196h16.5, itga5, camsap2b, prmt9, slc33a1, msi2a, ercc3, si:ch73-264p11.1, usp47, timm8a, pebp1, ypel3, dusp10, ap1g1, nsun2, dipk2ab, alg9, asap2a, bms1, dmbx1b, xpr1b,
hoxb13a, cishb, hoxd4a, kntc1, exo1, tbce, lman2la, rnd1a, pcolcea, rrp9, coq6, ext2, si:dkey-1b17.9, znf277, ergic2, ptrhd1, myoz1a, cyyr1, mrpl41, nkx6-2, kdelr2b, cbln13, anapc15, tfpt, aktip,
LOC100537679, ndrg3a, pex11a, ndufb6, gabra6a, ctnnbip1, cenpu, kif15, si:dkey-250d21.1, slc8a1a, il12rb2, prkcsh, cep350, eif1, dytn, clocka, rin2b, rab21, pdzrn3b, guk1a, fut9b.1, smpd5, fgfr1op2, nmd3, kif21b,
hspa14, wls, ubr4, im:7140055, zmym2, rnaseh1, klhdc10, acp5a, syncrip, mixl1, mfsd2aa, caskin1, si:ch1073-390k14.1, si:dkey-15h8.16, txndc16, gale, lpar2b, smad9, cuedc1a, dad1, dtd1, oxnad1, eef2b, btbd8, znf281b
